Organism: Homo sapiens
Source: miEAA, miRPathDB GO Cellular component mature

microRNAs (1):
hsa-miR-548e-5p

microRNA set: transcription factor TFIIA complex
